Organism: Aspergillus nidulans FGSC A4
Source: Gene Ontology annotations
Aspect: biological process
Evidence codes: IBA biological aspect of ancestor; IEA electronic annotation; IMP mutant phenotype

Genes annotated directly (3):
- leu2A (3-isopropylmalate dehydrogenase LEU2): involved in, IEA
- acuD: involved in, IBA; IEA
- acuE: involved in, IBA; IEA | acts upstream of or within, IMP PMID:3622

GO term: glyoxylate cycle
A modification of the TCA cycle occurring in some plants and microorganisms, in which isocitrate is cleaved to glyoxylate and succinate. Glyoxylate can then react with acetyl-CoA to form malate.
Identifier: GO:0006097
Synonyms: glyoxylate bypass
Parent terms: is a carbohydrate metabolic process; is a glyoxylate metabolic process
